Organism: Macaca mulatta
Source: Gene Ontology annotations
Aspect: biological process
Evidence codes: IEA electronic annotation

Genes annotated directly (1):
- MAD2L2 (mitotic arrest deficient 2 like 2): involved in, IEA

GO term: DNA damage response, signal transduction resulting in transcription
A cascade of processes initiated in response to the detection of DNA damage, and resulting in the induction of transcription.
Identifier: GO:0042772
Parent terms: is a signal transduction in response to DNA damage
